L-betagamma-meATP
Homo sapiens, Probes & Drugs

Targets (4):
- ALDH1A1 (aldehyde dehydrogenase 1 family member A1): biochemical pActivity 4.4
- INSR (insulin receptor): inhibitor
- P2RX1 (purinergic receptor P2X 1): agonist; biochemical pActivity 5.7
- P2RX3 (purinergic receptor P2X 3): cellular pActivity 5.04
